Gene list: 15756019-Table3
Species: Homo sapiens
Database: Harmonizome dataset GeneSigDB Published Gene Signatures
Study: PMID:15756019
Link: http://genesigdb.org/genesigdb/signaturedetail.jsp?signatureId=15756019-Table3
Set type: PubMedID
Association: gene-PubMedID associations by PubMedID of publication reporting gene signature
Measurement: association by data aggregation

Genes (33):
- ACP5 (acid phosphatase 5, tartrate resistant)
- APOC1 (apolipoprotein C1)
- APOD (apolipoprotein D)
- APOE (apolipoprotein E)
- ASAH1 (N-acylsphingosine amidohydrolase 1)
- C5AR1 (complement C5a receptor 1)
- CD163 (CD163 molecule)
- CD300A (CD300a molecule)
- CD68 (CD68 molecule)
- CTSA (cathepsin A)
- CTSB (cathepsin B)
- CTSD (cathepsin D)
- CTSH (cathepsin H)
- CTSL (cathepsin L)
- CTSZ (cathepsin Z)
- ENG (endoglin)
- FUCA1 (alpha-L-fucosidase 1)
- GBA1 (glucosylceramidase beta 1)
- GM2A (ganglioside GM2 activator)
- GNS (glucosamine (N-acetyl)-6-sulfatase)
- GUSB (glucuronidase beta)
- HEXA (hexosaminidase subunit alpha)
- HEXB (hexosaminidase subunit beta)
- LAMP1 (lysosome associated membrane protein 1)
- LAMP2 (lysosome associated membrane protein 2)
- LILRB3 (leukocyte immunoglobulin like receptor B3)
- MSR1 (macrophage scavenger receptor 1)
- NEU1 (neuraminidase 1)
- OSBPL3 (oxysterol binding protein like 3)
- PLD1 (phospholipase D1)
- PLSCR1 (phospholipid scramblase 1)
- PPARG (peroxisome proliferator activated receptor gamma)
- RARRES1 (retinoic acid receptor responder 1)
